Gene list: methyldopa CTD 00006311
Species: Homo sapiens
Database: Enrichr library DSigDB
Set type: genes related to a drug: targets, kinase assay hits, perturbation signatures and literature links
Resource: http://tanlab.ucdenver.edu/DSigDB/DSigDBv1.0/

Genes (40):
ALDH1A1 CYP2C9 HSD17B10 ABCB1 PRL TRA ESR2 CYP2C19 APEX1 RECQL GAPDH CBX1 RGS4 KDM4E GMNN KDM4A BAZ2B MPHOSPH8 FEN1 MPI POLK GSTA1 ALPL SAE1 TDP1
CASP6 UBA2 BLM PSIP1 EHMT2 CYP1A2 POLI COMT UBE2I POLB CYP2D6 GSTP1 GSTM1 CYP3A4 UHRF1
